Organism: Homo sapiens
Source: Harmonizome dataset CTD Gene-Chemical Interactions
Set type: chemical
Association: gene-chemical associations by manual literature curation
Measurement: association by literature curation

Genes (15):
- AHR (aryl hydrocarbon receptor)
- AR (androgen receptor)
- CXCL8 (C-X-C motif chemokine ligand 8)
- CYP1A1 (cytochrome P450 family 1 subfamily A member 1)
- CYP1A2 (cytochrome P450 family 1 subfamily A member 2)
- CYP1B1 (cytochrome P450 family 1 subfamily B member 1)
- GJB1 (gap junction protein beta 1)
- ICAM1 (intercellular adhesion molecule 1)
- IFNG (interferon gamma)
- IL4 (interleukin 4)
- NQO1 (NAD(P)H quinone dehydrogenase 1)
- PARP1 (poly(ADP-ribose) polymerase 1)
- SULT1A1 (sulfotransferase family 1A member 1)
- TLR3 (toll like receptor 3)
- TNF (tumor necrosis factor)

Set: pyrene
An ortho- and peri-fused polycyclic arene consisting of four fused benzene rings, resulting in a flat aromatic system. (Chemical Entities of Biological Interest Ontology, CHEBI_39106)
Link: http://ctdbase.org/detail.go?type=chem&acc=C030984
